Organism: Drosophila melanogaster
Source: FlyBase phenotype annotations (phenotypic class, or the anatomical structure affected)

Genes whose perturbation gives this phenotype (4):
- br (broad): br<1> PMID:8150208; br<npr-7> PMID:8150208
- Chi (Chip): Chi<45F> (somatic clone) PMID:20040493
- hth (homothorax): hth<B2> (somatic clone) PMID:10940621; hth<Meis1-P2> (somatic clone) PMID:10940621; hth<C1> (somatic clone) PMID:10940621
- opa (odd paired): opa<7> (somatic clone) PMID:17329368

Phenotype: rostral membrane
Integument which covers the rostrum, extending dorsally to the occipital foramen. It is covered with grouped hairs, with the distal rostral sensilla located near its ventral edge, at the insertion of the maxillary palpus.
Identifier: FBbt:00004498
Parent terms: is a sclerite; part of adult head capsule
